microRNA set: NONMMUG043917
Species: Mus musculus
Database: miEAA, NPInter precursor

microRNAs (1):
- mmu-mir-29a
